# Focal Epithelial Hyperplasia

Organism: Homo sapiens
Source: miEAA, HMDD precursor

microRNAs (1):
hsa-mir-21
